Organism: Mus musculus
Source: CellMarker 2.0
Tissue: Brain
Condition: Hodgkin Lymphoma

Marker genes (3):
- Cxcl13 (C-X-C motif chemokine ligand 13): experiment (PMID 34857027)
- Fabp5 (fatty acid binding protein 5, epidermal): experiment (PMID 34857027)
- Pdcd1 (programmed cell death 1): experiment (PMID 34857027)

Cell type: T helper(Th) cell, Brain, Hodgkin Lymphoma
Papers: DropletQC: improved identification of empty droplets and damaged cells in single-cell RNA-seq data. Genome biology 2021 (PMID 34857027)
